regulation of mitochondrial ATP synthesis coupled proton transport
Gallus gallus, Gene Ontology annotations

Any process that modulates the frequency, rate or extent of mitochondrial ATP synthesis coupled proton transport.

Identifier: GO:1905706
Parent terms: is a regulation of ATP biosynthetic process
Regulates: regulates proton motive force-driven mitochondrial ATP synthesis
Aspect: biological process
Evidence codes: IBA biological aspect of ancestor; IEA electronic annotation

Genes annotated directly (3):
- ATPSCKMT (ATP synthase c subunit lysine N-methyltransferase): involved in, IEA
- FAM173A (family with sequence similarity 173 member A): involved in, IBA
- A0A3Q2U7S5: involved in, IEA
